palmitoyl-(protein) hydrolase activity
Gallus gallus, Gene Ontology annotations

Catalysis of the reaction: palmitoyl-protein + H2O = palmitate + protein.

Identifier: GO:0008474
Synonyms: palmitoyl-protein hydrolase activity; palmitoyl-protein thioesterase activity; palmitoyl-protein thiolesterase activity
Parent terms: is a thiolester hydrolase activity; is a palmitoyl hydrolase activity; is a catalytic activity, acting on a protein
Aspect: molecular function
Evidence codes: IBA biological aspect of ancestor; IEA electronic annotation; ISS sequence or structural similarity

Genes annotated directly (5):
- ABHD13 (abhydrolase domain containing 13): enables, IBA
- ABHD17C (abhydrolase domain containing 17C): enables, IEA; ISS; IBA
- DESI2 (desumoylating isopeptidase 2): enables, IEA; ISS
- ABHD17A (abhydrolase domain containing 17A): enables, IBA; IEA
- ABHD17B (abhydrolase domain containing 17B): enables, IEA; ISS; IBA

Genes annotated directly: enables, IEA; IBA (5):
- PPT1 (palmitoyl-protein thioesterase 1)
- LYPLA1 (lysophospholipase 1)
- LYPLAL1 (lysophospholipase like 1)
- LYPLA2 (lysophospholipase 2)
- ABHD10 (abhydrolase domain containing 10)

Genes annotated directly: enables, IEA (4):
- SYNJ2BP (synaptojanin 2 binding protein)
- CLN5 (ceroid-lipofuscinosis, neuronal 5)
- A0A8V0ZAK7
- DESI1 (desumoylating isopeptidase 1)
